autosomal dominant beta thalassemia
Rattus norvegicus, Rat Genome Database disease ontology annotations

A beta thalassemia that has material basis in one dominantly inherited mutated HBB gene and signs and symptoms of beta-thalassemia major or beta-thalassemia intermedia.

Identifier: DOID:0080770
Synonyms: beta thalassemia, dominant inclusion body type; congenital dyserythropoietic anemia, Irish or Weatherall type; inclusion body beta-thalassemia
Parent terms: is a autosomal dominant disease; is a beta thalassemia
Evidence codes: ISO sequence orthology

Genes annotated directly (1):
- Hbb-b1 (hemoglobin, beta adult major chain): ISO from CTD; ISO from OMIM; ISO from ClinVar PMID:10846826
